GO term: sulfotransferase activity
Species: Macaca mulatta
Database: Gene Ontology annotations
Description: Catalysis of the transfer of a sulfate group from 3'-phosphoadenosine 5'-phosphosulfate to the hydroxyl group of an acceptor, producing the sulfated derivative and 3'-phosphoadenosine 5'-phosphate.
Identifier: GO:0008146
Synonyms: sulphotransferase activity
Parent terms: is a transferase activity, transferring sulphur-containing groups
Child terms with annotated genes: N-acetylglucosamine 6-O-sulfotransferase activity (5); alcohol sulfotransferase activity (2); aryl sulfotransferase activity (8); protein-tyrosine sulfotransferase activity (2); bile-salt sulfotransferase activity (1); flavonol 3-sulfotransferase activity (1); steroid sulfotransferase activity (3); N-acetylgalactosamine 4-sulfate 6-O-sulfotransferase activity (2); galactose 3-O-sulfotransferase activity (4); proteoglycan sulfotransferase activity (26)
Aspect: molecular function
Evidence codes: IBA biological aspect of ancestor; IEA electronic annotation

Genes annotated directly: enables, IEA (34):
A0A1D5QAJ9 CHST1 CHST15 CHST2 CHST3 CHST4 CHST6 CHST7 DSEL GAL3ST3 HS2ST1 HS3ST1 HS3ST2 HS3ST3A1 HS3ST4 HS3ST5 HS3ST6 HS6ST1 HS6ST2 HS6ST3 LOC114669765 LOC114673061 NDST1 NDST2 NDST3
NDST4 SLX1A SULT1A3 SULT1B1 SULT1C2 SULT1C3 SULT1C4 SULT1E1 WSCD1

Genes annotated directly: enables, IEA; IBA (5):
- CHST10 (carbohydrate sulfotransferase 10)
- UST (uronyl 2-sulfotransferase)
- CHST9 (carbohydrate sulfotransferase 9)
- CHST11 (carbohydrate sulfotransferase 11)
- SULT4A1 (sulfotransferase family 4A member 1)

Genes annotated directly: enables, IBA; IEA (7):
SULT6B1, CHST14, SULT2A1, SULT2B1, CHST13, CHST12, CHST8

Further genes annotated to more specific terms (5):
GAL3ST1, GAL3ST2, GAL3ST4, TPST1, TPST2
